GO term: regulation of calcium ion export across plasma membrane
Species: Mus musculus
Database: Gene Ontology annotations
Description: Any process that modulates the frequency, rate or extent of calcium ion export across the plasma membrane.
Identifier: GO:1905912
Synonyms: regulation of calcium ion efflux from cell; regulation of calcium ion export from cell
Parent terms: is a regulation of calcium ion transmembrane transport
Regulates: regulates calcium ion export across plasma membrane
Child terms with annotated genes: negative regulation of calcium ion export across plasma membrane (2)
Aspect: biological process
Evidence codes: IEA electronic annotation; ISO sequence orthology

Genes annotated directly (2):
- Chrna4 (cholinergic receptor, nicotinic, alpha polypeptide 4): involved in, ISO
- Rgs9 (regulator of G-protein signaling 9): involved in, ISO; IEA

Further genes annotated to more specific terms (2):
Ywhae, Calm2
